Organism: Xenopus tropicalis
Source: Gene Ontology annotations
Aspect: biological process
Evidence codes: IEA electronic annotation

Genes annotated directly (1):
- aco1 (aconitase 1): acts upstream of or within, IEA

Further genes annotated to more specific terms (7):
- acly (ATP citrate lyase)
- cs (citrate synthase)
- idh1 (isocitrate dehydrogenase 1 (NADP+))
- idh2 (isocitrate dehydrogenase 2 (NADP+), mitochondrial)
- idh3a (isocitrate dehydrogenase (NAD(+)) 3 alpha)
- idh3b (isocitrate dehydrogenase (NAD(+)) 3 beta)
- idh3g (isocitrate dehydrogenase (NAD(+)) 3 gamma)

GO term: tricarboxylic acid metabolic process
The chemical reactions and pathways involving dicarboxylic acids, any organic acid containing three carboxyl (COOH) groups or anions (COO-).
Identifier: GO:0072350
Synonyms: tricarboxylic acid metabolism
Parent terms: is a carboxylic acid metabolic process
Child terms with annotated genes: citrate metabolic process (3); isocitrate metabolic process (5)
